Relations of Homo sapiens GSTM5 in curated interaction databases, through Pathway Commons

GSTM5 interacts with AGPAT1 (BioGRID) [PMID 33961781]; AMOTL2 (IntAct/BioGRID) [PMID 25416956, 31515488, 32296183]; ARFGAP1 (IntAct/BioGRID) [PMID 26186194, 28514442, 33961781]; BORCS6 (BioGRID) [PMID 33961781]; CDC42 (BioGRID) [PMID 31478661]; DLG4 (IntAct) [PMID 7477295]; ERLIN2 (IntAct/BioGRID) [PMID 26186194, 28514442, 33961781]; GPKOW (IntAct/BioGRID) [PMID 32296183]; GSTM1 (BioGRID) [PMID 33961781]; GSTM2 (IntAct/BioGRID) [PMID 26186194, 28514442, 32296183, 33961781]; GSTM3 (IntAct/BioGRID) [PMID 25416956, 26186194, 28514442, 31515488, 32296183, 33961781]; GSTM4 (IntAct/BioGRID) [PMID 26186194, 28514442, 32296183, 33961781]; MAPT (IntAct) [PMID 35063084]; PPP1CC (IntAct/BioGRID) [PMID 21382349]; SAR1B (BioGRID) [PMID 35271311].